Rhinophylla alethina: curated Gene Ontology annotations
Source: UniProt-GOA
Evidence codes: ISS sequence or structural similarity

mitochondrial inner membrane (cellular component, GO:0005743)
- MT-CYB (Cytochrome b): located in, ISS
